OSBP2 (Homo sapiens): relations recorded in curated interaction databases

OSBP2 interacts with APEX1 (BioGRID) [PMID 28986522]; ARHGAP24 (BioGRID) [PMID 36168627]; BTNL8 (IntAct/BioGRID) [PMID 26186194, 28514442, 33961781]; DLG3 (IntAct/BioGRID) [PMID 32296183]; ELAVL1 (BioGRID) [PMID 19322201]; FKBP6 (BioGRID) [PMID 33961781]; GOPC (IntAct/BioGRID) [PMID 32296183]; LNX1 (IntAct/BioGRID) [PMID 25416956, 32296183]; MOV10 (BioGRID) [PMID 22658674]; NXF1 (BioGRID) [PMID 22658674]; OSBP (BioGRID) [PMID 35271311]; PICK1 (IntAct/BioGRID) [PMID 32296183]; PRKN (BioGRID) [PMID 35256949]; RNASEH2A (IntAct/BioGRID) [PMID 26496610]; TNNT1 (IntAct/BioGRID) [PMID 21900206]; TRIM25 (BioGRID) [PMID 29117863]; TRIM67 (BioGRID) [PMID 36215168]; VAPA (IntAct/BioGRID) [PMID 25681634, 28514442, 33961781, 35271311]; VAPB (IntAct/BioGRID) [PMID 24885147, 26186194, 28514442, 33961781]; VIM (BioGRID/HPRD) [PMID 11802775].